hsa-miR-302c-3p
Homo sapiens, DIANA-TarBase v9

Targets supported by Chimeric fragments (16):
- AQR (aquarius intron-binding spliceosomal factor)
- CAP1 (cyclase associated actin cytoskeleton regulatory protein 1)
- CNOT6 (CCR4-NOT transcription complex subunit 6)
- DEDD (death effector domain containing)
- IER5 (immediate early response 5)
- MYCN (MYCN proto-oncogene, bHLH transcription factor)
- NDUFA7 (NADH:ubiquinone oxidoreductase subunit A7)
- PTP4A1 (protein tyrosine phosphatase 4A1)
- RAB5IF (RAB5 interacting factor)
- RFK (riboflavin kinase)
- RIF1 (replication timing regulatory factor 1)
- RNF10 (ring finger protein 10)
- SACS (sacsin molecular chaperone)
- SAE1 (SUMO1 activating enzyme subunit 1)
- STK4 (serine/threonine kinase 4)
- TWF1 (twinfilin actin binding protein 1)

Targets supported by Chimeric fragments, PAR-CLIP (48):
- ADAM9 (ADAM metallopeptidase domain 9)
- BBS10 (Bardet-Biedl syndrome 10)
- BBX (BBX high mobility group box domain containing)
- BLCAP (BLCAP apoptosis inducing factor)
- C2CD2 (C2 calcium dependent domain containing 2)
- CALM2 (calmodulin 2)
- CDKN1A (cyclin dependent kinase inhibitor 1A)
- CLASP1 (cytoplasmic linker associated protein 1)
- CMPK1 (cytidine/uridine monophosphate kinase 1)
- CSNK1A1 (casein kinase 1 alpha 1)
- DST (dystonin)
- E2F3 (E2F transcription factor 3)
- ELAVL1 (ELAV like RNA binding protein 1)
- FAM169A (family with sequence similarity 169 member A)
- FAM50B (family with sequence similarity 50 member B)
- FBXO5 (F-box protein 5)
- HIVEP1 (HIVEP zinc finger 1)
- HMGA2 (high mobility group AT-hook 2)
- INTS14 (integrator complex subunit 14)
- IPO7 (importin 7)
- KIF13A (kinesin family member 13A)
- KIF5B (kinesin family member 5B)
- LCOR (ligand dependent nuclear receptor corepressor)
- LDLR (low density lipoprotein receptor)
- MAPK1 (mitogen-activated protein kinase 1)
- MMD (monocyte to macrophage differentiation associated)
- MRPL42 (mitochondrial ribosomal protein L42)
- OSBPL8 (oxysterol binding protein like 8)
- PDIK1L (PDLIM1 interacting kinase 1 like)
- POGK (pogo transposable element derived with KRAB domain)
- PPP2R2A (protein phosphatase 2 regulatory subunit Balpha)
- PTAR1 (protein prenyltransferase alpha subunit repeat containing 1)
- QSER1 (glutamine and serine rich 1)
- RAB11FIP1 (RAB11 family interacting protein 1)
- RAB12 (RAB12, member RAS oncogene family)
- SCAF8 (SR-related CTD associated factor 8)
- SEC23A (SEC23 homolog A, COPII component)
- SH3BP4 (SH3 domain binding protein 4)
- SIRT1 (sirtuin 1)
- SNX5 (sorting nexin 5)
- SRRM2 (serine/arginine repetitive matrix 2)
- TGIF1 (TGFB induced factor homeobox 1)
- TMEM68 (transmembrane protein 68)
- UHMK1 (U2AF homology motif kinase 1)
- WDR1 (WD repeat domain 1)
- ZFTA (zinc finger translocation associated)
- ZMAT3 (zinc finger matrin-type 3)
- ZNRF3 (zinc and ring finger 3)

Targets supported by Luciferase Reporter Assay (1):
- ESR1 (estrogen receptor 1)

Targets supported by Luciferase Reporter Assay, PAR-CLIP, Western Blot, qPCR (1):
CCND1

Targets supported by Luciferase Reporter Assay, Western Blot, qPCR (1):
AKT1

Targets supported by PAR-CLIP (1971):
FBXL17, NDST1, FZD5, SEC24B, FN1, ATXN7L3, CDK6, TRIM22, KLC4, XPO1, LATS1, RAP2C, FITM2, RECK, STX6, RELL1, ANKRD13C, ATF2, PROSER1, TSG101, SUPT16H, LACTB, KPNA5, LRP12, EIF4G2,
SERINC1, PTPN2, DPPA4, SRM, ARMH3, ZNF891, MACIR, VEZF1, RPL14, FAM117B, HIF1AN, PLCG1, GPATCH2, CCNG2, ITSN2, NBEAL2, GUCY1A2, CPPED1, PLEKHA3, TMEM209, EIF3A, CPEB4, STK35, GOLGA8A, LMNB2,
PGPEP1L, STT3B, USP16, KCNN3, ITPRID2, TENT4A, NHLRC2, DPH1, ZNF462, TNPO1, NAP1L2, BLTP3A, CEP120, LIN52, FANCG, RAB3GAP2, SOX4, MTPN, TMEM192, ZNF486, RNF149, KANK2, FAF2, C18orf32, KLHDC10,
LNPEP, CYBRD1, RAC1, ATG16L1, ZC3H14, DMXL2, LARP1, NAA40, SMAD2, GPAM, ZNF727, GNAI3, POLD3, SPINT2, CXXC5, PFKP, TRAF5, KLLN, PPM1B, BCL11A, NSMCE2, KIAA1191, POPDC1, GOLGB1, PHF19,
CILK1, GPR107, CYSTM1, BTBD10, PCDHGB6, MKNK2, COBLL1, ADAM10, CLSTN1, REV3L, TARDBP, BABAM2, PTPRK, SGMS1, NAA15, DDX3Y, ZNF595, C5orf15, PAPOLA, IGSF10, IKBIP, TMEM143, SGPL1, ATXN7L3B, ACTR10,
MAP4K2, DPP8, SS18, DBT, RUFY2, ARMC8, CLDN7, SLC7A1, RSL1D1, KCTD20, SP140L, KDM1A, DICER1, DCAF8, AKNA, ZKSCAN7, CENPA, TRIM38, MTDH, RBBP6, N4BP2L2, CNOT9, ETV1, BPNT2, RELCH,
MAP7, GPR63, MAP3K14, ATG3, FZD3, IER3, BRPF1, KLHL20, SBNO1, LDOC1, AVL9, CUX2, TMCC1, USP31, MFAP1, AGPS, PSMG2, SLAMF1, PHAX, ELL, PLIN2, EEIG2, SYNJ2BP, RNH1, TBX19,
WSB2, PSMB1, TOMM20, ZNF721, RRN3, TNS3, PAK2, PHLDA3, ARRDC3, ALG10B, KDM3B, TM9SF3, XRN2, C6orf163, UBR4, KAT6A, PRR12, VEZT, FAS, ACVR2B, NLRP1, PHTF2, RBM14, ZBTB38, USPL1,
CLOCK, RNASEH2B, HSP90AA1, ZBTB33, SASH1, RASL11B, ZCCHC2, DNMBP, BRD4, UEVLD, ZNF224, PPP1R12B, RNASEL, CEBPZOS, NFYA, CNOT7, ASAP1, F8, ANKH, NEDD9, NDUFAF3, TSPAN6, TNKS2, RORA, ZNF317,
COX10, CENPE, PTPN4, DDI2, KARS1, NCLN, RUNX1, BCL7A, CHD2, BAG5, TTLL11, RAB22A, CIT, B3GALT5, E2F7, TASOR2, CAPRIN1, U2SURP, PODN, FOXI3, BUB1, SPRING1, GRB2, GBP1, GID8,
LMNB1, INO80D, MIDN, TRPM3, LEFTY2, IBA57, MED4, WDR20, PYCR3, TPGS2, WDFY4, MBNL3, PAM, STIM1, CD48, ABHD2, LINS1, AP1G1, RASAL2, PHF23, MMS22L, CBFB, ENPP5, SQSTM1, UBAP2L,
YOD1, CCNT2, SWAP70, TPM4, SOX5, CXorf38, DNAH9, ARL10, SLC38A2, PSD3, PCMTD2, E2F5, STAC, SLC33A1, RFC1, LARP4, UGP2, SMAD5, SALL3, RTN3, ZNF644, NFE2L1, SH2B3, MTF1, POLR1G,
ATP6V1D, NCOR1, GALNT7, SIAH1, NEDD1, G3BP1, ZBTB21, ZNF700, LAMP2, SPTBN5, TET2, ZNF587, LTAP1, KCNH8, NSF, SMAD6, SATB1, CLHC1, UNC5D, FMR1, GNL3L, SHCBP1, WFS1, NUP88, MAX,
PSMB4, ZC3H7A, RAD51AP1, LIN54, THAP5, TENM2, CDV3, NABP1, MGAT5, PFN2, ABR, SEPTIN2, LRATD1, FAU, PSMD13, ZCCHC14, BEND3, TMEM138, MANBA, PPP3CA, NCAPG2, IKZF2, PPP6R2, VCL, AHR,
LLPH, RPA1, TLR10, CDC73, MCM4, PRCP, TNRC6B, TMF1, TFB2M, CARMIL1, SKP2, C12orf76, RAD23B, GMNN, SPART, LRCH1, KDM6A, KAT6B, FZD6, CHUK, HMBOX1, HYOU1, LIFR, RFFL, ARSB,
ZBTB43, ETFA, RDH11, SERP1, ZBTB5, RNF141, HNRNPDL, WDR3, CNBP, GFM2, TAPT1, PICALM, FRYL, EXOC4, SLC67A2, MGA, CYP2U1, STAU1, DCUN1D4, ARL15, NOC3L, TDP1, TECPR1, SF3A2, DDX17,
SLC24A2, TEX2, SOD2, SPARC, TAX1BP1, ZHX3, MSANTD4, TAF15, ZNF141, TLNRD1, DNAJB4, TIGD4, EXD2, ELK4, SNX12, BNIP3, HBP1, TIMM17A, EXOC5, THYN1, DDX5, NIPBL, TCEAL1, SMARCA2, PTK2,
METAP1, PIP5K1B, CHRAC1, FRS2, GDF11, NUP98, KLHL28, DYNC2I1, RAB6A, DNMT3A, ZNFX1, PPARA, VPS37B, KIAA0825, UBXN2A, CBX5, PTDSS1, IGF1, ZC3H12C, SETX, AKAP9, DNAJB9, ADCY6, CAB39, IFNAR1,
COXFA4, SAMD9L, CDC25A, LIMA1, HERC4, FYRD1, LONRF1, BNIP2, CACUL1, NDUFA8, NR2F2, UBN2, ZNF714, PDE12, TAF1A, ZC3H6, BMPR2, CRIPT, DDX3X, WBP4, SCAMP4, CBFA2T2, ASF1B, ARHGEF5, CDK17,
HECTD1, ARNT2, UNC50, PRKCE, PPP1R15B, TMEM168, ZNF280B, PIGBOS1, POLRMT, NNT, TMTC3, MOB1B, WDFY2, CERS6, PIP4K2A, COA5, CCND2, MCTP2, PTPRC, ZBTB7A, SNRNP27, KLC1, CDK13, TRRAP, FOXJ2,
ZNF250, TAB2, TOPORS, ZNF431, SRGAP1, FGF2, NR2C2, SPTBN1, ZXDA, TNIK, BICRAL, ZBTB18, EPHA7, PDK1, VPS13A, ZBTB37, ZNF180, UBXN7, LDHA, VTA1, KLF3, PRR14L, EXOC2, CDKN1B, KBTBD8,
TRIM55, ATF1, ZNF678, MIMS1, ZNF827, CYTH1, PHAF1, B3GNT2, FBXO21, TFDP2, PPP1R37, TRMO, CD226, LOC128125822, DAZAP2, CRKL, HIPK3, ERP44, CIPC, ASPH, FBXL7, MXD3, ZNF148, TACC1, CECR2,
GIT2, AASDHPPT, LCP1, WDR12, OXR1, SMC4, APPBP2, MED13, ASF1A, SLC66A3, CD200R1, POC1B-GALNT4, ARL5A, QDPR, ZNF441, HAPSTR1, PLAG1, DNAJA1, CAMSAP2, PGAP1, SPMIP1, GBE1, BTG1, FAABTP, API5,
YIPF4, MINDY2, MFAP3L, LRRC59, HAUS5, ZBED4, DNAJC27, RAB5B, DCBLD2, TIPARP, SCIN, MOB1A, SOWAHC, DNA2, ITGAV, VPS13B, ADCK1, ATP6V1B2, STK38L, NUP205, TRIP10, RPRD1A, DIS3, RASSF3, ANP32E,
DMXL1, ACSL1, HSPA13, PPA1, FBN1, ATF6, NUCKS1, RPF2, UBP1, RUNDC1, RCAN3, ZNF75A, CCDC137, YPEL5, TNIP1, ZNF518A, RRAGD, DYNC1LI2, PXYLP1, RHNO1, RER1, RANBP6, TTF1, UTP15, ZSCAN31,
LPIN1, NKTR, MRPL35, METTL4, SLC30A9, RAB8B, DGKH, PIK3AP1, C1GALT1, SCRIB, PLAGL2, HS2ST1, RGS17, CYP7B1, LRIG2, KRAS, CENPH, NBR1, STAG1, DNAJC9, CROT, NMNAT3, ZC3HAV1, FIGN, TCF4,
DCAF16, NARS1, CASP8AP2, MALT1, TNFAIP1, MAK16, IPMK, AHCTF1, ATP11B, PABPC1, MYL6, FAM177A1, TFRC, CPSF6, DTD1, AIFM2, FRAT2, KLHL21, RB1, ANKRD12, PPP3CC, DCP1A, KPNA4, MBIP, AMD1,
EIF5B, UNK, TP53INP1, PPAT, RBM26, ZNF737, FSTL5, TBC1D17, TTBK2, GMFB, MBNL1, ALDH1L2, C6orf120, FASTKD4, MAP9, TEAD1, XIAP, CNOT4, RANBP2, MACC1, PLEKHA2, MYO3A, ARF1, ADD1, RNF185,
COL4A1, MIGA1, MYG1, MYO10, C2orf69, MTERF1, HIP1, KANSL1L, CCDC6, GRB14, CGGBP1, YARS1, TTPAL, MARCHF7, SLC15A4, GOT2, HOXC6, SLC16A1, CRK, FNBP1L, SIN3A, CLIC5, SOS1, KCTD3, MEF2A,
PRKACB, DCAF10, IP6K1, FAM120B, SENP6, REEP4, SPN, HELZ, NHLH2, ARHGAP32, PIKFYVE, MSH6, AJUBA, CNDP2, PREX1, ELF2, IBTK, WIPF3, POGLUT3, HYCC1, TXNDC12, PLK4, FOXJ3, ATAD2, PPP1R9A,
IRF2BPL, TUBGCP3, SLC12A2, CYRIA, MIOS, EIF4E3, ATPAF1, CFLAR, VPS13C, ARID1B, LCORL, TRMT13, NCK1, EZH1, LIMK1, ABL2, AP1S2, TNPO3, CCSAP, ERC1, DHX40, CCDC32, FOXP4, SPATA7, MPHOSPH8,
EPB41L4A, NEXMIF, VPS50, RBBP9, KIAA0513, SLC35A1, SNX27, RIMOC1, PPM1D, PRRG4, BMI1, IGF1R, SLC15A3, HUWE1, BHLHE22, CCNB1, INPP5D, SYK, MBTPS1, MICB, TMBIM6, R3HDM2, TCERG1, NUP58, CASP8,
LRBA, ENSG00000173867, DUSP2, ZFP36L1, ANKRD50, CAMTA1, KIAA2013, PSMA5, MAP4K3, PDCD2, HEG1, VPS54, DOK2, ABI2, RHOBTB3, ZFP91, MTFR2, ZNF726, WIPF2, CGAS, FAM193A, IRF2, SYNE1, NEDD4, KCMF1,
NXT2, ZNF107, TAF7, NFX1, ZBTB41, CNOT6L, ZNF385A, ETNK1, MATR3, ZBED5, LRRC8B, PIF1, SARS1, TIGAR, MED28, CYB5R4, ANKRD44, ZNF275, ZNF230, USP6NL, RRM2B, EPRS1, SYNRG, NCKAP1L, CLIP4,
CRYBG1, CRTC2, RAVER2, MGAT2, GNL2, SLC44A5, FGD4, ATG2B, NCOA6, TDG, ZNF92, OXNAD1, WIPI2, FEZ2, SLC35B4, ZFP1, C5orf24, CNIH1, SRPRB, TNRC6C, ZDHHC13, FAF1, GALNT5, SAMTOR, NSD2,
SLC4A7, DCTPP1, COG5, WAC, RRP15, FOXK2, ZNF367, ZNF638, SETD2, ACTR1B, ARID4B, CCL28, BAG6, TBC1D15, DDHD1, NOL9, SNRNP200, ERBIN, DCAF17, LEFTY1, PRICKLE1, CPEB2, TARS1, PPM1A, SLC30A8,
CD164, IQGAP1, SMG7, WDR26, SPRED1, CSNK2A1, LRP2, CREG1, DYRK2, PRDM15, TNFSF4, SEMA7A, UBXN1, TCFL5, DCAF7, ZNF254, ZNF197, GPR158, GGPS1, BRCC3, CARF, AFF4, BUB3, TNFRSF21, LMLN,
SART3, SH3PXD2A, DCLK2, AMZ2, PHF1, PXK, ZKSCAN1, SPATS2L, ESCO2, RASSF2, DEK, KANSL1, TBCEL, STIMATE, BECN1, MREG, KLHL5, TAF2, PER1, ATP6V1C1, MECP2, PRKAA1, ENPP4, FAM168B, THOC2,
COPS2, LGALS1, PNPO, ICOSLG, TSR1, NMD3, GGNBP2, AAGAB, GSK3B, SPCS3, HIBCH, TBC1D20, HBS1L, FBXL4, WDR82, GRB10, LZIC, INPP5E, ARLN, LSM1, ITM2A, KMT2C, CTDSPL2, FNDC3A, DENND4A,
PPP4R2, LCLAT1, SRFBP1, POLK, DOCK10, ZBTB11, ARMC6, RTF1, MSL1, CD109, MOB3A, CAD, DNAJB14, SRSF2, JMY, CREB1, SP3, HOMER1, CHRNA10, CBL, MKLN1, CHML, TMEM117, SENP2, DPYSL2,
ANKIB1, TMED8, URI1, PDCD10, ZNF292, KMT2A, CASK, RNMT, SDC1, FNDC3B, PCBP2, MYC, IFI44, SOCS4, CUL1, PPP1R21, TNFAIP3, TMEM64, EPC1, FAT1, SFMBT1, RNF138, USP1, DNM1L, CD46,
NUP42, NFYC, GTF3C3, PATL1, REEP5, RAB8A, RBM12B, FBXL5, EDNRB, SAR1A, RNF40, PLXNB2, RNASEH1, CDK19, RASEF, TRIR, PSMA2, PAWR, HSPA4L, BCOR, MTMR12, WASL, ST7L, POMGNT2, RBL1,
IL6ST, NHLRC3, BTBD1, DZIP3, STAU2, EIF5, PRMT3, URGCP-MRPS24, BRI3BP, ARL6IP5, EYA4, DENND1B, ANKRD17, CD58, ATXN1, ATE1, SLC2A4RG, MOSPD2, PTOV1, NETO2, BAZ2B, LYPD6, MTHFD2, CDC42BPA, CNTNAP2,
RBAK, ABI1, PRDM2, ZBTB7B, LASP1, WDR47, TET1, USP37, ERCC4, ERGIC2, ABHD13, NFE2L2, SLC30A7, ARFGEF3, SNX10, MAP1B, ZMYND11, SNTB2, KMT2E, SNX18, NELL2, NUP54, RNF213, TOMM70, RPL37,
HNRNPA2B1, CSTF2T, TUBD1, CHD1, WDR36, NT5DC1, BROX, TENT5A, UBE2D4, VKORC1, KRT8, IREB2, MEX3B, SLC11A2, UNKL, ATR, SRCAP, AGO2, OSBPL11, CASP2, SFR1, ARB2A, ABHD18, ZYG11B, DHX32,
ABRAXAS2, CLPTM1, INSIG2, PDLIM5, ABCE1, NUCLEOLIN, MMGT1, STYX, WASF3, ZNF850, SAMD9, MED17, DRAM1, RETREG3, RASGRF2, LATS2, ZDHHC17, ABCA1, FANCM, HEATR5A, DENND11, KIF14, PPIG, HP1BP3, PLK3,
SMIM15, REXO2, ZNF626, TPX2, MBNL2, MCM7, AP3B1, TPR, MRPS22, TTC28, MSH2, INIP, PDZD8, PDE3B, HMOX2, ITPR3, HSD17B7, FBXO25, NUP107, GPI, BTBD3, PHF20L1, TMPO, RAB3D, RRM2,
POGZ, MT-ND4L, ZNF264, SMC5, GFOD1, PPP1R10, THAP1, USP9X, TAOK1, ERCC6L, ZNF770, TOR1AIP1, TPBG, POLR2M, SLAIN1, CAAP1, TNFRSF8, RBBP8, LARP4B, UBTD2, TSTD2, GBF1, TUSC3, CEP57, NAPEPLD,
PDK3, GATAD1, AFG2B, SYNE2, TSR2, STARD4, DIAPH1, JKAMP, MTBP, MED13L, RIC1, AKAP11, IRF4, CD274, AP1B1, MPZL1, STXBP5, GNG12, MARK1, RGS1, PM20D2, HAS3, DYNC1H1, SIK2, PARP1,
TULP4, C21orf91, GALNT3, DNAJC13, PLA2G4A, CTSH, HNRNPK, TNRC6A, YME1L1, BACH1, FAM76B, C8orf34, PCNA, ATP6V0E1, TCAF1, RASSF8, MFN2, HERC1, SACM1L, MDM2, DEGS1, EXT1, OCRL, EIF1AD, ITGB8,
DAP3, CFL2, MCPH1, XPO7, BRD2, PTCH1, ANK2, CR2, TCEANC2, GOLGA1, QTMAN, GRSF1, PNISR, EZR, RNF44, CHN1, EXOC1, FXR2, INTS6, ZNF652, DNAJC18, FASTKD2, PNN, MVK, RHOC,
APC, TFCP2, CDC42SE2, PHC3, GUCY1A1, AGFG1, TFAM, BTAF1, CNOT12, CSGALNACT1, URB1, CWC22, DHCR24, ZNF91, UBE2O, SOS2, BMAL2, GYS1, PUM2, PTPRO, DDX47, LRIG1, CNOT1, SHOC2, FEM1B,
LDLRAD3, SIKE1, CDCA7, DHX36, SEC24D, RNFT2, SLC12A7, ARL4D, NHSL2, SLAIN2, N4BP2, BAZ1A, SLMAP, CRISPLD1, NCAPD2, NR3C1, AHRR, DNAJC10, TYMS, PGBD4, NHSL1, TK2, MR1, ASZ1, ZNF800,
DNAJC7, PCNX1, WDFY1, FBXO32, CSGALNACT2, UTP20, NFAT5, GPR180, ZNF253, MORF4L1, PEG10, TPRG1L, PSMC5, ATXN3, KBTBD2, CMTM3, IDE, APP, CD74, PLPP6, EFCAB14, LAPTM4A, CDC42SE1, PREPL, ZNF609,
TUT4, POLH, EMB, RPS6KA5, RAPH1, HNRNPA0, NAV3, MCM9, DYNLL2, MAP3K1, EIF4A3, SMIM14, OGFRL1, HYCC2, RSBN1L, PPP1R3D, ELK3, ZBTB26, BCL2, IRAK1BP1, CMKLR1, RFX3, BCL2L11, TFAP4, FBXO28,
CHURC1, ACSL4, PJA2, TSPAN17, CHD9, ELOVL4, ARIH1, CIB2, ZNF606, DCAF1, CREBRF, SOX11, ZNF780A, RSRP1, MLEC, FAM91A1, AKAP5, HIVEP3, AK4, MCRIP2, MZT1, TECTA, RMND5A, EP300, ZEB1,
SOCS6, SOCS5, NR1D2, CTSA, RAB5C, COL19A1, SMC2, RPS6KB1, AZI2, OR2A2, ERCC6L2, SC5D, MAPK7, DUSP18, PIK3R1, SYNPO2, BRWD3, ORC5, ZNF217, RAB36, EPC2, SYNJ2, KLF9, PAFAH1B2, LRRC8D,
YTHDF3, PDE4C, PLA2G12A, ATG10, ARFGEF1, HAUS8, RAB1A, BMPR1A, TRUB1, ATP1B1, PKMYT1, OIP5, ADGRL3, RUNX2, CTR9, KCNG3, ARHGDIA, SP1, LSM8, FYCO1, CCNT1, PRPF8, ZC3HAV1L, ARF6, ERBB3,
GAB1, GATAD2B, CEP85L, SUPT20H, GAN, PRDX6, SERBP1, NOPCHAP1, GLCE, STARD13, ESF1, TSNAX, RAB11A, PANK3, ULK1, CDC50A, TM9SF2, GPBP1, CDC23, ZNRF2, ATL3, FCHO2, OTX1, FAT3, UBC,
ANKRD33B, BNC2, ZNF12, TMEM254, TOB2, CCDC91, SKIL, EPS8, ZNF711, OAZ1, CALCOCO2, LUC7L3, ZIC3, RPL37A, COG3, RFX7, PPP6R3, MYO1E, ATP2C1, PIK3CB, PREB, HIF1A, CNTF, SETD7, STBD1,
ETFBKMT, AKIRIN1, NFIB, DCUN1D3, ANAPC5, SUZ12, TGFBR2, MTMR6, SMARCA4, MGAT4A, NDUFC1, RIOK3, RAB21, PHF12, UBAP1, SLTM, KDM2B, PCNX2, RAD1, MAP3K5, GIT1, CABLES1, TSLIG2, TRAPPC10, KLHL26,
ARHGEF12, CYLD, C18orf54, NAGK, TTC9, SAMD12, VLDLR, EHD4, PRKAR1A, KBTBD6, SFT2D2, MAPRE3, C9orf78, NPAT, PKN2, TCF19, FAM199X, TTL, PPP4R1, BTBD7, SRP54, CDC14A, ST8SIA2, PEX6, NETO1,
RC3H2, DROSHA, PIGM, STAM2, RIMS2, PURA, USP51, BKGD, ZFP30, C5orf34, GNB5, CNIH4, SSX2IP, LAMP5, PCDH1, BRWD1, MBD2, SON, RSAD1, MAD2L1, EPHA4, YRDC, VGLL4, COPA, AGO1,
TASOR, PAX9, RNF157, ATXN1L, HSPA4, ZNF624, ABCF2, SLC35A5, CDC16, YY1, RPP14, NRDC, ADGRL2, B4GALT6, ASH1L, DUSP22, TOB1, WWTR1, KMT2B, USF3, WNK1, SIRT5, CHD8, UBE2Q2, RAD21,
QRSL1, CSDE1, RGMB, GJA4, MGAT1, PRDM4, CANX, MEMO1, MCUR1, GNS, PDE7A, ARL4C, IGF2BP2, BSCL2, IFNAR2, PEX26, YTHDF1, HPRT1, TNIP2, PBK, MDM4, TXNL1, KCTD13, CEP97, PDCD1LG2,
ADNP, MYLK, ZFYVE16, KCNN2, PLPP3, FUNDC1, ALDH9A1, UBE4A, EIF4E2, SPECC1L, ZNF451, HBD, RNF38, RAC2, SBK1, ANAPC16, ZSWIM6, ARL13B, E2F2, DENND5B, CAND1, TSC22D2, DTWD2, SYT1, PLXND1,
RPS23, MACF1, GTF3C4, SPEN, TRIM71, LRP2BP, MTF2, GNA13, CD2AP, HIPK1, WDR45B, CNOT2, MARCKS, GNPDA2, CLTC, TOM1L2, UBE2A, SF3B1, ARHGEF18, FAM241A, SLF1, BUD23, SELENOI, CASP3, TMEM50B,
KDM5B, PDS5A, EXOC8, L3MBTL3, SLC41A1, RAN, ELOA, NUFIP2, TMX3, CDK10, PIK3R3, MFSD8, CEBPB, SESN2, KLHL42, DPY30, CKAP2, C3orf38, MINDY1, YIPF3, NCOA2, MLLT10, QKI, RSBN1, GMEB2,
ZIC5, XRN1, SMU1, SAR1B, USP34, SHROOM3, ZNF429, SMIM13, MBD5, PELI1, PTEN, CAPRIN2, SLC5A3, DDX6, CD44, SMARCC2, ATF7, ELOVL6, CPNE3, RDX, PHF6, TCAIM, CEP55, ANKRD52, RABEP1,
MBP, BLTP2, LMBR1, ZNF703, SECISBP2L, SRPK1, PRKAB2, NSD3, OSGIN2, ADAR, MARCHF6, ZNF664, SOX12, ZNF473, GPRIN3, MOSMO, RNF19A, SUCO, PTPMT1, RPRD2, NOM1, GOLGA7, SGTB, AGAP2, KDM2A,
FCRLA, HSD17B4, MCC, MMAA, GMPPB, CUX1, RABGAP1, ASPM, RND3, TFG, ZMYM2, NBL1, MCCC1, JUNB, MAN2A2, BORCS7, CLIC4, RNF139, MKRN2, IMPA1, CAPZA1, UBE3C, BZW1, GALNTL6, PRKDC,
CENPF, GNE, ZNF502, PYCR2, POLG, ABCD2, FEM1C, FZD7, MIER3, ANAPC13, CCDC88A, LYST, HNRNPF, SREK1, ICMT, SLC71A1, THAP6, PDE4D, CEP83, MRPS7, PPIP5K2, NIN, RABIF, ZBTB4, FHIP2A,
HIVEP2, ENSG00000258311, LGR4, ENTPD5, PIAS1, GRIN2A, ACTL6A, ZBTB10, CDKN2AIP, IRF2BP2, MTMR4, ZNF655, KCNQ5, RNF166, PABPC4, ZHX1, MAML2, NACC2, ZNF410, USP46, SPTLC2, NDFIP2, TBL1XR1, UBR5, NOB1,
ANXA7, MCOLN2, TENT5C, SLC46A3, PHIP, ZNF260, PGP, CDC37L1, CARD8, PRC1, TRIB1, UBE2J1, FAM217B, ELAVL2, CUL3, MBD6, ABHD17B, FBXO33, ERGIC1, TMEM9B, HNRNPUL1, TNFRSF10B, XRRA1, ZC2HC1A, KATNAL1,
MPC1, RAB3GAP1, ZFYVE26, ARFGAP2, TIMM21, DVL3, ATMIN, CXCL6, CENPL, DOCK8, EEA1, CEP20, SAMD8, LYN, RAPGEF6, VAMP4, OSBPL9, NFIA, SLC25A21, TBX15, SUGT1, WAPL, HELLS, RBPJ, PKD2,
GNAI1, EMSY, KLHL15, CREB5, MIER1, ARFGEF2, PPM1L, METTL21A, MAP3K2, TMEM170B, DUSP3, VPS41, RNF31, PRKRA, DPP9, SH3TC1, FBXO11, GCC1, RASD1, ATP13A3, MED21, F2R, CCDC47, GTF2F1, VAMP2,
BTRC, SLC25A43, FAM117A, RNF180, MCL1, ACP1, MICU3, SLC35G1, C22orf39, PANX1, PALS2, IRF1, UBE2E1, SPTLC1, MAP3K7, ZBTB20, EFR3A, AFTPH, CSNK2A2, ELL2, DTD2, MCMBP, PCNP, GIGYF1, HACE1,
ING1, FARP1, POU2F1, SLK, CUL4A, PSEN1, IL15RA, PBRM1, FXR1, ARL5B, PALS1, UBE3A, PPP1CB, ZNF670, BAG2, AHNAK, DHCR7, SH3GLB1, MID1, FCMR, MFAP5, PRPF4, SOX9, DCLRE1B, C11orf24,
NSD1, FBXW2, VMA12, BIVM-ERCC5, PIK3C3, PIGA, SCRN1, BLOC1S3, OPA1, DSE, EIF2AK2, SP4, LIPT1, TAF9B, ZNF106, TRIM44, PPP1R16B, REST, TRIM36, TPD52, RNF150
